Gene set: PMC2752535__F4
Species: Homo sapiens
Database: Harmonizome dataset PFOCR Pathway Figure Associations 2023
Description: Common features of host-Flaviviridae interactions (Pathway Figure Optical Character Recognition, )
Study: PMC2752535
Link: https://pfocr.wikipathways.org/figures/PMC2752535__F4.html
Set type: pathway

Genes (69):
ADAMTS4 AP3S2 BCAP31 BCAT1 BCKDHA BRF1 CDH1 CHUK CISH CITED2 COPB1 CSNK2A1 CYBA DNAJB1 DUSP11 ELAVL1 FLT4 FOXA2 GAB1 GSC HIPK3 HSF1 HSPA1A KCNK3 MAP3K14
MAPK1 MARK3 MLXIPL MT2A MYO3A NCOA6 NHERF2 NOX1 NUAK1 NUAK2 PPP2R1A PRPF40A RAC1 RAF1 RBPMS RGPD5 RIPK2 SKIL SMAD2 SMAD6 SMURF1 SMURF2 STAT3 STIM2 STK3
TBK1 TCOF1 TEAD1 TEAD3 TFAP2A TNPO2 TOP1 TRIM62 TRRAP UBA52 UBE2I USP11 WDR37 YAP1 YEATS4 ZAP70 ZEB1 ZNF148 ZNF467
